# endocytic vesicle (GO:0030139)

Organism: Caenorhabditis elegans
Source: WormEnrichr library GO Cellular Component GeneRIF Predicted zscore
Set type: genes predicted for the term from their co-expression with genes already linked to it

Genes (200):
aat-5, abts-3, acy-1, aex-3, amt-3, arcp-1, B0198.3, bam-2, bug-1, C03H5.6, C26D10.6, C29H12.6, C34F6.10, cab-1, cal-4, camt-1, ccb-1, cccp-1, cdka-1, cest-19, cfi-1, cha-1, che-12, ckr-2, clh-2,
clip-1, cmk-1, cpna-5, daf-5, dgk-1, dgk-3, dgk-5, DH11.5, dlk-1, dmsr-1, dmsr-8, dop-2, dop-5, dyc-1, dyn-1, eat-4, egl-10, egl-19, egl-2, egl-8, exp-2, F10E7.9, F20D6.8, F21D12.3, F28C1.3,
F28E10.1, F32B5.7, F54E4.3, F54G2.1, fmil-1, frm-3, frm-8, gar-2, gbb-1, gbb-2, gfrl-1, glb-24, glb-25, glc-3, gpa-7, gpcp-1, grk-2, H01G02.3, H10E21.5, H11E01.3, hda-4, hif-1, ida-1, ilcr-1, inx-1,
jip-1, jnk-1, jph-1, K05F1.6, kcc-2, kcnl-1, kin-1, kin-2, kin-29, klp-4, kvs-3, lev-10, lfi-1, lgc-39, lgc-56, lim-9, lin-14, lin-59, M02E1.1, madd-4, mapk-15, marc-5, max-1, mec-1, mfsd-6,
mgl-2, mgl-3, mig-39, mpz-1, nca-2, ncx-4, nep-11, nep-21, nep-26, nhr-1, nhr-88, nlp-14, nlp-8, npr-2, nrsn-1, nrx-1, nssp-70, olrn-1, pde-1, pde-3, pde-4, pdfr-1, pef-1, pghm-1, pitp-1,
pkc-1, plc-1, pll-1, plx-2, prhg-1, ptl-1, ptp-1, ptp-3, qui-1, rbf-1, rgs-6, rhgf-1, rimb-1, rpm-1, rpy-1, sad-1, saeg-1, seb-3, shl-1, sipa-1, slo-1, slo-2, sma-9, snt-4, sol-1,
spv-1, sul-2, syd-1, T12A7.2, T13H5.1, T28D6.4, T28D6.5, tag-180, tax-6, tbc-8, tmc-1, tom-1, tpa-1, trk-1, trp-2, twk-17, twk-2, tyra-3, ubc-17, unc-1, unc-10, unc-103, unc-104, unc-13, unc-14,
unc-16, unc-18, unc-2, unc-31, unc-36, unc-41, unc-43, unc-53, unc-58, unc-64, unc-7, unc-73, unc-77, unc-79, unc-80, unc-9, VM106R.1, W05H12.1, wdfy-3, Y54G2A.26, Y64G10A.7, Y73F8A.5, ZC581.9, zfh-2, ZK265.7
